respiratory syncytial virus infectious disease
Drosophila melanogaster, Alliance of Genome Resources disease annotations

A viral infectious disease that results in infection located in upper respiratory tract or located in lower respiratory tract, has material basis in Human respiratory syncytial virus (Orthopneumovirus hominis), which is transmitted by droplet spread of nasal secretions from an infected person while coughing or sneezing, or transmitted by contaminated fomites. The infection has symptom runny nose, has symptom fever, has symptom cough, has symptom wheezing, and has symptom respiratory distress.

Identifier: DOID:1273
Synonyms: respiratory syncytial virus; respiratory syncytial virus infection; RSV; RSV infection; RSV infectious disease
Parent terms: is a Pneumovirus Infections; is a Respiratory Tract Infections; is a viral infectious disease
Evidence codes: IEA electronic annotation

Associated genes (9):
- Acer (Angiotensin-converting enzyme-related): implicated via orthology, IEA based on ACE2 (Hsa)
- Ance-3 (Ance-3): implicated via orthology, IEA based on ACE2 (Hsa)
- conv (convoluted): marker via orthology, IEA based on TLR7 (Hsa), TLR8 (Hsa) | implicated via orthology, IEA based on TLR8 (Hsa)
- lectin-24A (lectin-24A): marker via orthology, IEA based on SFTPD (Hsa) | implicated via orthology, IEA based on SFTPD (Hsa)
- Nos (Nitric oxide synthase): marker via orthology, IEA based on Nos2 (Rno)
- Sap-r (Saposin-related): implicated via orthology, IEA based on SFTPB (Hsa) | marker via orthology, IEA based on SFTPB (Hsa)
- Tehao (tehao): implicated via orthology, IEA based on TLR4 (Hsa)
- TkR99D (Tachykinin-like receptor at 99D): marker via orthology, IEA based on Tacr1 (Rno)
- Tl (Toll): implicated via orthology, IEA based on TLR4 (Hsa)
